# TAF15 K562

Organism: Homo sapiens
Source: ENCODE eCLIP, as collected in the RBP Gene Set Collection v1.0
Content: genes whose RNA carries reproducible eCLIP peaks of the protein in the named cell line

Bound RNAs (195):
ABHD17A, ABO, ACSS2, ADAMTS14, AGAP1, AGAP3, AGPAT3, AKT2, ANKLE2, ANKRD11, ANKRD28, ARF1, ARID3A, ARVCF, BCOR, BCR, BIRC6, BLTP2, BLVRB, C22orf39, CARS1, CBFA2T3, CBX5, CCDC14, CCDC200,
CCDC26, CD164, CDC45, CMIP, CNN2, CNST, COMT, CPED1, CTBP1, CTBP2, DAZAP1, DECR1, DGCR8, DIDO1, DNAJB6, DNM2, DYNC2I1, DYNLL2, EEF1D, EIPR1, EPIC1, FADS1, FAM178B, FAM222B, FAR2P4,
FUS, GARS1, GATA2-AS1, GCLM, GFOD3P, GNB1L, GPI, GS1-600G8.3, GSE1, GTPBP2, GUSBP1, GUSBP18, HBE1, HBG2, HCG18, HDLBP, HIC2, HIRA, HNRNPUL1, HOXB7, HOXB9, ILRUN, INSIG1, IRF3, KANSL1,
KCNQ1OT1, KDM4B, KEL, LINC00534, LINC01169, LINC01287, LRRC8D, LTBP4, MACROD1, MAD1L1, MAN1B1, MAPK8IP3, MBOAT7, MICOS10, MICOS10-NBL1, MIR142HG, MIR3667HG, MIR4435-2HG, MIR4655, MKLN1, MON2, MORF4L2, MTFR1L, MUC20-OT1, MZF1,
NADK, NARF, NBL1, NCAPD3, NDUFB2, NEAT1, NEK7, NFIC, NISCH, NOC2L, NOL4L, NPHP4, NPLOC4, NUDCD3, NUP210, OAZ1, OGFOD2, OR51B5, PCGF3-AS1, PDAP1, PDLIM7, PDXK, PGAM1, PGK1, PHRF1,
PLEKHB2, POLE, PPIF, PPP2R5C, PRKCB, PRMT2, PUM2, RAB3GAP2, RANBP1, RAPGEF6, RBM14, RBM14-RBM4, RER1, RERE, RNF4, RPL5, RRM2, RTL10, RTN4, SCART1, SEC14L1, SEH1L, SEMA4B, SF1, SKI,
SLC35H1, SLC38A10, SLC6A6, SLX9, SMYD3, SNHG7, SQSTM1, SREBF2, SRRM2, SRSF6, SSBP3, SSBP4, STRBP, SYNCRIP, TACC3, TBCD, TCF25, TENT4A, TFDP1, TGIF1, TMEM161A, TMEM181, TMEM91, TPD52L2, TPST2,
TRIM28, TRIM56, TRIM65, TSLIG3B, TTC3, TXNRD2, UBE2J2, UBE3C, UNKL, WDR1, XPO1, ZFPM1, ZNF326, ZNF512, ZNF544, ZNF580, ZNF581, ZNF609, ZNF638, ZNF644
